microRNA set: SCML1
Species: Homo sapiens
Database: miEAA, NPInter mature

microRNAs (73):
hsa-miR-101-3p, hsa-miR-10b-3p, hsa-miR-1224-3p, hsa-miR-1225-3p, hsa-miR-1265, hsa-miR-1323, hsa-miR-143-3p, hsa-miR-16-2-3p, hsa-miR-183-3p, hsa-miR-195-3p, hsa-miR-200b-3p, hsa-miR-2054, hsa-miR-29a-3p, hsa-miR-29b-2-5p, hsa-miR-29c-3p, hsa-miR-30a-3p, hsa-miR-30b-3p, hsa-miR-30c-1-3p, hsa-miR-30d-3p, hsa-miR-30e-3p, hsa-miR-3115, hsa-miR-3119, hsa-miR-3120-3p, hsa-miR-3163, hsa-miR-3169,
hsa-miR-3183, hsa-miR-323a-3p, hsa-miR-337-3p, hsa-miR-338-3p, hsa-miR-33b-3p, hsa-miR-369-3p, hsa-miR-374a-3p, hsa-miR-374b-3p, hsa-miR-376a-5p, hsa-miR-380-3p, hsa-miR-410-3p, hsa-miR-425-3p, hsa-miR-4299, hsa-miR-4311, hsa-miR-4315, hsa-miR-4328, hsa-miR-485-3p, hsa-miR-494-3p, hsa-miR-495-3p, hsa-miR-508-3p, hsa-miR-513a-3p, hsa-miR-520d-3p, hsa-miR-524-3p, hsa-miR-542-3p, hsa-miR-544a,
hsa-miR-544b, hsa-miR-545-3p, hsa-miR-548a-3p, hsa-miR-548a-5p, hsa-miR-548c-3p, hsa-miR-548e-3p, hsa-miR-548f-3p, hsa-miR-548g-3p, hsa-miR-548h-5p, hsa-miR-548k, hsa-miR-548m, hsa-miR-548n, hsa-miR-548o-3p, hsa-miR-548x-3p, hsa-miR-570-3p, hsa-miR-582-3p, hsa-miR-587, hsa-miR-633, hsa-miR-655-3p, hsa-miR-659-3p, hsa-miR-7-1-3p, hsa-miR-7-2-3p, hsa-miR-875-3p
